Organism: Macaca mulatta
Source: Gene Ontology annotations
Aspect: biological process
Evidence codes: IEA electronic annotation

Genes annotated directly (1):
- MAMU-DRA (major histocompatibility complex, class II, DR alpha): involved in, IEA

Further genes annotated to more specific terms (24):
- SMAD7 (SMAD family member 7)
- MALT1 (MALT1 paracaspase)
- RC3H2 (ring finger and CCCH-type domains 2)
- FOXP3 (forkhead box P3)
- NLRP3 (NLR family pyrin domain containing 3)
- RC3H1 (ring finger and CCCH-type domains 1)
- STAT5A (signal transducer and activator of transcription 5A)
- CD69 (CD69 molecule)
- IL2 (interleukin 2)
- BRD2 (bromodomain containing 2)
- RARA (retinoic acid receptor alpha)
- ANXA1 (annexin A1)
- OPA1 (OPA1 mitochondrial dynamin like GTPase)
- EP300 (E1A binding protein p300)
- LOXL3 (lysyl oxidase like 3)
- SOCS5 (suppressor of cytokine signaling 5)
- ZC3H12A (zinc finger CCCH-type containing 12A)
- IL18 (interleukin 18)
- NXPE3 (neurexophilin and PC-esterase domain family member 3)
- IL23A (interleukin 23 subunit alpha)
- PRKCZ (protein kinase C zeta)
- ASCL2 (achaete-scute family bHLH transcription factor 2)
- IL27 (interleukin 27)
- TBX21 (T-box transcription factor 21)

GO term: regulation of T-helper cell differentiation
Any process that modulates the frequency, rate or extent of T-helper cell differentiation.
Identifier: GO:0045622
Parent terms: is a regulation of CD4-positive, alpha-beta T cell differentiation; is a regulation of immune response
Regulates: regulates T-helper cell differentiation
Child terms with annotated genes: negative regulation of T-helper cell differentiation (13); positive regulation of T-helper cell differentiation (12); regulation of T-helper 1 cell differentiation (4); regulation of T-helper 2 cell differentiation (7); regulation of T-helper 17 cell differentiation (17)
